# gpc3

Organism: Homo sapiens
Source: Harmonizome dataset GeneRIF Biological Term Annotations
Set type: biological term
Association: gene-biological term associations from literature-supported statements describing functions of genes
Measurement: association by literature curation

glypican 3. Cell surface heparan sulfate proteoglycans are composed of a membrane-associated protein core substituted with a variable number of heparan sulfate chains. Members of the glypican-related integral membrane proteoglycan family (GRIPS) contain a core protein anchored to the cytoplasmic membrane via a glycosyl phosphatidylinositol linkage. These proteins may play a role in the control of cell division and growth regulation. The protein encoded by this gene can bind to and inhibit the dipeptidyl peptidase activity of CD26, and it can induce apoptosis in certain cell types. Deletion mutations in this gene are associated with Simpson-Golabi-Behmel syndrome, also known as Simpson dysmorphia syndrome. Alternative splicing results in multiple transcript variants. [provided by RefSeq, Sep 2009] (NCBI Entrez Gene Database, 2719)

Genes (23):
- AFP (alpha fetoprotein)
- AKT1 (AKT serine/threonine kinase 1)
- BIRC5 (baculoviral IAP repeat containing 5)
- CTNNB1 (catenin beta 1)
- DPP4 (dipeptidyl peptidase 4)
- ERN1 (endoplasmic reticulum to nucleus signaling 1)
- GOLM1 (golgi membrane protein 1)
- GPC1 (glypican 1)
- GPC3 (glypican 3)
- HHIP (hedgehog interacting protein)
- KRT20 (keratin 20)
- LRP1 (LDL receptor related protein 1)
- LYVE1 (lymphatic vessel endothelial hyaluronan receptor 1)
- MAPK1 (mitogen-activated protein kinase 1)
- MAPK3 (mitogen-activated protein kinase 3)
- MIR1291 (microRNA 1291)
- MYC (MYC proto-oncogene, bHLH transcription factor)
- SLC2A1 (solute carrier family 2 member 1)
- TFPI (tissue factor pathway inhibitor)
- TGFB1 (transforming growth factor beta 1)
- UQCC1 (ubiquinol-cytochrome c reductase complex assembly factor 1)
- WNT3A (Wnt family member 3A)
- YAP1 (Yes1 associated transcriptional regulator)
